GO term: negative regulation of plasma lipoprotein oxidation
Species: Bos taurus
Database: Gene Ontology annotations
Description: Any process that stops, prevents, or reduces the frequency, rate or extent of lipoprotein particle oxidation, occurring in the blood plasma.
Identifier: GO:0034445
Parent terms: is a regulation of plasma lipoprotein oxidation; is a negative regulation of cellular component organization; is a negative regulation of multicellular organismal process
Regulates: negatively regulates plasma lipoprotein particle oxidation
Aspect: biological process
Evidence codes: IEA electronic annotation

Genes annotated directly (1):
- APOA4 (apolipoprotein A4): involved in, IEA
